Organism: Xenopus tropicalis
Source: Gene Ontology annotations
Aspect: biological process
Evidence codes: IBA biological aspect of ancestor; IEA electronic annotation; ISS sequence or structural similarity

Genes annotated directly (4):
- aurkb (aurora kinase B): acts upstream of or within, ISS
- mitd1 (microtubule interacting and trafficking domain containing 1): involved in, IBA
- mtmr3 (myotubularin related protein 3): acts upstream of or within, IEA
- mtmr4 (myotubularin related protein 4): acts upstream of or within, IEA

GO term: midbody abscission
The process by which the midbody, the cytoplasmic bridge that connects the two prospective daughter cells, is severed at the end of mitotic cytokinesis, resulting in two separate daughter cells.
Identifier: GO:0061952
Synonyms: cell separation during cytokinesis; cytokinetic abscission
Parent terms: is a membrane organization; is a mitotic cytokinetic process
